Gene set: LRRC8C-DT
Species: Homo sapiens
Database: Enrichr library lncHUB lncRNA Co-Expression
Set type: genes whose expression correlates most with the named gene across public RNA-seq samples
Resource: https://amp.pharm.mssm.edu/lnchub/

Genes (100):
FOXN2, HERC1, APC, CLASP2, EPS15, NIN, ZNF708, GPATCH11, TAOK1, ARHGAP19-SLIT1, HELZ, ZMYM6, CHD9, DOCK10, GPATCH2L, REV3L, SON, P2RX7, LRRC8C, ZNF221, DENND5A, USP24, CCSAP, ZNF81, TTYH2,
DIP2B, PRKCB, WDR47, HERC2, SACS, KMT2A, AGO3, NUDT3, SRGAP2B, KCTD20, ZNF70, CLCN6, CEP97, PHLPP1, DPP8, ANKFY1, LRRC37B, KIF2A, SYNJ1, ZEB2, ATM, ERCC6L2, ZC3H12C, TGFBRAP1, TSSK4,
CELF2, MAN2A2, ARHGEF6, TSNAX-DISC1, C1orf216, PIKFYVE, SRGAP2C, AGO4, ANKRD28, TTBK2, ZNF609, WDFY2, CHST11, PKD2L2, KIF1B, AGTPBP1, ZFR, CEP170, ANKRD44, DISC1, TAOK3, HMBOX1, CDK5R1, IGSF11, LRRC8B,
SGTB, RFX7, UBR4, CNTRL, ZNF573, CCDC88A, TNRC6B, YLPM1, GAB1, QKI, CYB5R5, MYCBP2, CBL, PGBD4, NPAT, TMCC2, DOCK7, ZNF333, MYO5A, LYST, TCEANC2, WDPCP, SYNE3, MACF1, ASB14
